# AY 9944 CTD 00005454

Organism: Homo sapiens
Source: Enrichr library DSigDB
Set type: genes related to a drug: targets, kinase assay hits, perturbation signatures and literature links
Resource: http://tanlab.ucdenver.edu/DSigDB/DSigDBv1.0/

Genes (23):
ASAH1 ASNS CYP2C19 CYP2D6 CYP3A4 DEPP1 FABP1 FNDC4 GDPD3 HPN IL12A IL12B IL2RA INHBE LSS NR0B2 NUPR1 PHYH SERPINA3 SLC2A3 TAGLN TDP1 WIPI1
